Set: rhombomere morphogenesis (GO:0021593)
Species: Danio rerio
Database: FishEnrichr library GO Biological Process GeneRIF
Set type: genes linked to the term through PubMed papers that mention both

Genes (17):
- gbx2 (gastrulation brain homeobox 2)
- olig2 (oligodendrocyte lineage transcription factor 2)
- fgf20a (fibroblast growth factor 20a)
- vangl2 (VANGL planar cell polarity protein 2)
- spry4 (sprouty homolog 4 (Drosophila))
- etv5b (ETS variant transcription factor 5b)
- gas7a (growth arrest specific 7a)
- hdac1 (histone deacetylase 1)
- gbx1 (gastrulation brain homeobox 1)
- rest (RE1-silencing transcription factor)
- tp53 (tumor protein p53)
- ppp1r12a (protein phosphatase 1, regulatory subunit 12A)
- egr2b (early growth response 2b)
- met (MET proto-oncogene, receptor tyrosine kinase)
- tshz3b (teashirt zinc finger homeobox 3b)
- klf8 (KLF transcription factor 8)
- med12 (mediator complex subunit 12)
